GO term: 12-hydroxyheptadecatrienoic acid synthase activity
Species: Macaca mulatta
Database: Gene Ontology annotations
Description: Catalysis of the reaction: prostaglandin H2 = 12-hydroxyheptadecatrienoic acid (HHT) + malonaldehyde (MDA).
Identifier: GO:0036134
Parent terms: is a oxidoreductase activity, acting on the CH-CH group of donors, NAD or NADP as acceptor
Aspect: molecular function
Evidence codes: IEA electronic annotation

Genes annotated directly (1):
- PTGES2 (prostaglandin E synthase 2): enables, IEA
